# Nezelof syndrome

Organism: Rattus norvegicus
Source: Rat Genome Database disease ontology annotations
Evidence codes: ISO sequence orthology

A T cell deficiency that results from the disfunction or underdevelopment of the thymus.

Genes annotated directly (1):
- Foxn1 (forkhead box N1): ISO from OMIM

Identifier: DOID:2012
Synonyms: immune defect due to absence of thymus; Nezelof's syndrome; T-cell immunodeficiency with thymic aplasia; thymic aplasia; thymic dysplasia with normal immunoglobulins; TIDTA
Parent terms: is a autosomal recessive disease; is a T cell deficiency
